Organism: Schizosaccharomyces pombe
Source: PomBase single-locus phenotype annotations

Genes whose perturbation gives this phenotype (2):
- bgs4 (cell wall and secondary septum 1,6 branched 1,3-beta-glucan synthase catalytic subunit Bgs4): cwg1-1 (unknown, Not assayed or wild type, microscopy) PMID:29689193
- act1 (actin): cps8-188 (amino_acid_mutation, Not assayed or wild type, microscopy) PMID:10547441

Phenotype: decreased cell wall thickness at old end during vegetative growth
A physical cellular phenotype observed in the vegetative growth phase of the life cycle in which the fungal-type cell wall is thinner than normal at the old end of the cell.
Identifier: FYPO:0003889
Synonyms: reduced cell wall thickness at old end during vegetative growth; thin cell wall at old end during vegetative growth
Parent terms: is a decreased cell wall thickness at cell tip during vegetative growth
